Organism: Homo sapiens
Source: Gene Ontology annotations
Aspect: biological process
Evidence codes: ISS sequence or structural similarity

Genes annotated directly (1):
- ZP3 (zona pellucida glycoprotein 3): involved in, ISS

GO term: positive regulation of type IV hypersensitivity
Any process that activates or increases the frequency, rate or extent of type IV hypersensitivity, a type of inflammatory response.
Identifier: GO:0001809
Synonyms: up regulation of type IV hypersensitivity; up-regulation of type IV hypersensitivity; upregulation of type IV hypersensitivity
Parent terms: is a regulation of type IV hypersensitivity; is a positive regulation of T cell mediated immunity; is a positive regulation of hypersensitivity
Regulates: positively regulates type IV hypersensitivity
